Organism: Homo sapiens
Source: Enrichr library TISSUES Experimental 2025
Set type: genes or proteins expressed in a tissue or cell type
Resource: https://tissues.jensenlab.org/Search

Genes (1772):
AADACL4, AAMDC, AARS1, AASDHPPT, AASS, ABCA9, ABCF1, ABCG5, ABCG8, ABHD16A, ABHD8, ABI2, ABI3BP, ACAA2, ACAD9, ACADM, ACBD3, ACCSL, ACE2, ACER1, ACIN1, ACOT9, ACRBP, ACSL3, ACSS1,
ACSS3, ACTL6A, ADAM29, ADAMTS20, ADAT3, ADCY4, ADGRG5, ADGRG7, ADIPOR1, ADNP, ADO, AFF1, AFG3L2, AGBL5, AHCTF1, AHCY, AHSA1, AIRE, AK2, AKAIN1, AKAP11, AKAP12, AKAP13, AKAP8L, AKIRIN1,
AKIRIN2, ALCAM, ALDH1A1, ALDH1A2, ALDH6A1, ALDH9A1, ALKAL1, ALKBH5, ALMS1, ALYREF, AMDHD1, AMN, ANKRD34B, ANKS1A, ANKS4B, ANO6, ANP32B, ANTXR1, ANXA1, AOX1, AP1B1, AP1G1, AP2A1, AP2B1, AP3D1,
APEX1, API5, APMAP, APOA5, APOE, APOH, APOL5, APPBP2, APPL2, AQR, ARCN1, ARFGEF2, ARGFX, ARGLU1, ARHGAP35, ARHGAP5, ARHGEF12, ARID1B, ARID2, ARID4B, ARIH1, ARL4A, ARL6IP1, ARL8B, ARMC9,
ARPC1A, ARRDC4, ARSF, ASAH1, ASB10, ASCL4, ASMT, ASPH, ASPSCR1, ASTL, ASXL2, ATAD1, ATAD2, ATG3, ATG4D, ATIC, ATL3, ATM, ATOH7, ATP1B1, ATP23, ATP5F1A, ATP5ME, ATP5PD, ATP5PO,
ATP6V0A1, ATP6V0E1, ATP6V1A, ATP6V1B2, ATRAID, ATRX, ATXN10, ATXN2, ATXN2L, AZIN1, B4GALNT2, BAG5, BASP1, BAZ1B, BCAP29, BCAS2, BCL2L10, BCLAF1, BEST2, BEX3, BGN, BHLHA9, BHLHE40, BIRC6, BLCAP,
BMPR1A, BOD1, BPIFB3, BPIFB6, BPNT2, BRD2, BRIX1, BRS3, BTAF1, BTBD10, BTN1A1, BUB1, BZW1, C1QL2, C1QL3, C1QTNF6, C4A, CA7, CAB39, CABP5, CABYR, CACNG5, CACNG7, CACYBP, CALCR,
CALHM1, CALHM3, CALU, CANX, CAPN10, CAPNS1, CAPRIN1, CAPZB, CARMIL1, CASP14, CATSPERE, CAVIN1, CBR1, CBX1, CBX3, CBX5, CCAR1, CCAR2, CCDC188, CCDC42, CCDC47, CCDC6, CCDC7, CCDC8, CCDC93,
CCER1, CCIN, CCKAR, CCKBR, CCL17, CCL20, CCL25, CCNP, CCPG1, CCR3, CCR9, CCT3, CCT4, CCT5, CCT7, CD164, CD300LD, CD52, CDC37, CDC42BPA, CDC42BPB, CDC73, CDH11, CDH22, CDH9,
CDK1, CEACAM18, CEBPZ, CELA3A, CELA3B, CEP250, CEP43, CEP70, CERT1, CFAP298, CFAP299, CFAP70, CFHR5, CGB1, CHCHD3, CHD1L, CHD3, CHD4, CHI3L2, CHMP2A, CHRNA2, CHST15, CIB3, CIBAR1, CIDEB,
CIRBP, CIRSR, CKAP5, CKMT1A, CKMT1B, CLASP2, CLEC3A, CLEC4C, CLEC4D, CLIC1, CLIC4, CLOCK, CLPS, CLPSL2, CLPTM1, CLPX, CLRN1, CLRN3, CLTC, CMAS, CMTR1, CNN1, CNN3, CNOT10, CNPY1,
COL19A1, COL1A2, COL6A2, COL7A1, COPA, COPB2, COPG1, COPRS, COPS4, COPS6, CORO1C, CORO6, COX6A2, COX6B2, COXFA4L2, CPE, CPLX3, CPNE3, CPSF2, CPSF3, CPSF6, CPSF7, CPT1B, CPXM2, CRACR2B,
CREB3L1, CREBL2, CREBRF, CREM, CRHR2, CRKL, CRNN, CROCC2, CRY1, CSE1L, CSF2RB, CSPP1, CST9, CSTF2T, CTNNA1, CTNNAL1, CTRB1, CTRB2, CTSD, CTTN, CTXN2, CUL1, CUL2, CUL3, CUL4A,
CXXC5, CYB5R2, CYB5R3, CYFIP1, CYP11A1, CYP17A1, CYP27C1, CYP51A1, CYSRT1, CYTH4, DAG1, DAZAP2, DBN1, DCAF1, DCAF6, DCC, DCTN1, DCTN2, DCXR, DDB1, DDIT4, DDX17, DDX20, DDX23, DDX24,
DDX39B, DDX4, DDX42, DDX46, DDX47, DEAF1, DEFB106B, DEFB118, DEFB130B, DEK, DENND4C, DES, DGCR8, DGKI, DHCR24, DHCR7, DHRS7, DHX16, DHX36, DHX38, DHX8, DHX9, DIAPH1, DIRAS2, DIS3,
DLGAP5, DLST, DNAJA1, DNAJA2, DNAJA4, DNAJB1, DNAJB11, DNAJC10, DNAJC13, DNAJC2, DNAJC4, DNAJC7, DNM1L, DNM2, DNMT1, DNTTIP2, DOCK6, DPM1, DPPA3, DPRX, DPYSL2, DPYSL3, DQX1, DRD1, DRD4,
DSTN, DUSP2, DYNAP, DYNC1H1, DYNC1LI2, DYNC2H1, DYNLL2, ECE1, ECH1, ECHS1, ECI2, ECPAS, EDF1, EEF2, EFNA2, EFTUD2, EGR1, EIF2AK1, EIF2S1, EIF2S3, EIF2S3B, EIF3A, EIF3CL, EIF3E, EIF3F,
EIF3G, EIF3L, EIF3M, EIF4A1, EIF4A2, EIF4A3, EIF4B, EIF4EBP3, EIF4G1, EIF4G3, EIF4H, EIF5, EIF5B, ELAVL1, ELL2, ELP3, EMC1, ENAH, ENAM, ENDOV, ENG, ENO1, ENTPD8, ENTREP1, EPGN,
EPM2AIP1, EPS15, EPS8, EPSTI1, ERGIC1, ERLEC1, ERLIN1, ERP29, ERP44, ERV3-1, ERVW-1, ESD, ESYT1, ETS2, EXOC1, EXOC4, EXOC5, EXOC7, EXOSC10, EZR, F7, FABP5, FADS6, FAF2, FAM114A1,
FAM120AOS, FAM13B, FAM169A, FAM181A, FAM220A, FAM53C, FAM8A1, FANCI, FBXL5, FBXO38, FDFT1, FERMT2, FFAR3, FFAR4, FGF17, FGF3, FGF5, FHAD1, FHL2, FHL5, FIP1L1, FKBP2, FKBP3, FKBP5, FKBP8,
FLNA, FLOT1, FLOT2, FNBP1L, FNDC3A, FOS, FOXA3, FOXB1, FOXD3, FSCN2, FSD2, FSTL5, FTO, FUBP1, FUBP3, FUS, FXR1, FXR2, FXYD1, FXYD4, G2E3, G3BP1, G3BP2, GABRA2, GABRB1,
GABRE, GABRR2, GADD45A, GADD45B, GALR2, GANAB, GARS1, GART, GCC2, GDF5, GDI2, GFI1, GFM1, GFPT1, GID8, GIGYF2, GIT2, GJA1, GJB3, GJD2, GJD4, GKAP1, GLG1, GLO1, GLOD5,
GLRA1, GLRX3, GLYATL2, GLYATL3, GMPPB, GNA12, GNA13, GNAI1, GNAI2, GNAQ, GNPAT, GOLGA2, GOLGA4, GOLGA8F, GOLGA8G, GOLGB1, GOT2, GPATCH2L, GPBP1, GPR101, GPR132, GPR139, GPR149, GPR15, GPR152,
GPR160, GPR21, GPR3, GPR31, GPR45, GPR62, GPR83, GPR88, GRAMD2A, GRINA, GRK7, GRM4, GRPEL1, GRXCR1, GSPT1, GSR, GSTA1, GSTA2, GSTA4, GTF2F1, GTF2F2, GTF2I, GTF3A, GTF3C1, GTPBP4,
GUCA1B, GUSB, GYG1, GZMM, H1-0, H1-1, H1-2, H1-3, H1-6, H2AC12, H2AP, H2BC5, H2BW2, H3-5, H4C7, HACD3, HADHA, HAL, HAPLN4, HARS1, HBA2, HBD, HBZ, HCRT, HDAC10,
HDAC2, HDGF, HDGFL2, HDGFL3, HDLBP, HEPACAM, HEPN1, HES3, HLA-B, HLTF, HMGB1, HMGCR, HMHB1, HMX2, HNRNPA0, HNRNPA1, HNRNPA1L2, HNRNPA2B1, HNRNPA3, HNRNPAB, HNRNPCL1, HNRNPD, HNRNPF, HNRNPH2, HNRNPH3,
HNRNPK, HNRNPL, HNRNPLL, HNRNPM, HNRNPU, HOXA10, HOXA13, HOXB13, HP1BP3, HRH4, HS3ST1, HS3ST5, HSD17B6, HSDL2, HSP90AA1, HSP90AB1, HSP90B1, HSPA1A, HSPA1B, HSPA1L, HSPA4L, HSPA5, HSPA8, HSPA9, HSPB6,
HSPD1, HTATSF1, HTN3, HTR1F, HTRA3, HUWE1, HYAL3, IAH1, IARS1, ID1, IDH1, IDH3A, IDI1, IDS, IER2, IER3, IFI16, IFIT1B, IFNA10, IFNA13, IFNA14, IFNA16, IFNA17, IFNA2, IFNA21,
IFNA4, IFNA5, IFNA6, IFNA7, IFNA8, IFNB1, IFNGR2, IFNL3, IFRD2, IFT122, IFT81, IFT88, IGF2R, IGSF10, IGSF22, IL12A, IL13RA1, IL2, IL22RA2, IL25, IL2RB, IL32, IL36B, IL9R, ILF2,
ILF3, IMPA1, IMPDH2, INSC, INSM2, INSRR, INTS3, IPO11, IQCB1, IQCK, IQGAP1, IRF1, IRF2BP2, IRX6, ISM1, ITCH, ITGA1, ITGAV, ITGB1, ITGB6, ITIH6, ITPRID2, IVL, JAZF1, JHY,
JKAMP, JOSD1, KANK2, KANSL3, KARS1, KAT2B, KCNA10, KCNE5, KCNG2, KCNG4, KCNJ1, KCNJ10, KCNJ14, KCNJ6, KCNK16, KCNK3, KCNQ3, KCTD12, KCTD20, KDM1A, KDM3B, KDM4E, KERA, KHDC3L, KHDRBS1,
KHDRBS2, KHSRP, KIAA1210, KIAA2012, KIF2A, KIF2C, KIF3A, KIF3B, KIF5B, KIF5C, KIFAP3, KIFBP, KLF10, KLF11, KLF14, KLF3, KLF4, KLF6, KLHL20, KLK10, KLK4, KLRC4, KNTC1, KPNA1, KPNA2,
KPNA6, KPNB1, KRT1, KRT12, KRT18, KRT2, KRT26, KRT27, KRT28, KRT3, KRT35, KRT36, KRT37, KRT38, KRT6B, KRT6C, KRT71, KRT75, KRT79, KRT84, KRTAP21-1, KRTAP22-2, KRTAP23-1, KRTAP3-2, KTN1,
KYAT3, LACTB2, LAMA2, LAMB3, LANCL1, LANCL3, LAP3, LAPTM4B, LARP1, LARP1B, LARP4B, LASP1, LCE3E, LCE4A, LCE5A, LCTL, LDHAL6B, LEMD3, LENEP, LEUTX, LFNG, LGALS14, LGI3, LGSN, LHFPL1,
LHFPL3, LHFPL5, LHX5, LIMD2, LINGO4, LKAAEAR1, LMAN1, LMNA, LMOD1, LMTK3, LOC100288966, LOC102724023, LRIT2, LRP8, LRPAP1, LRPPRC, LRRC17, LRRC19, LRRC26, LRRC47, LRRC4C, LRRC53, LRRC59, LRRN4, LRRTM1,
LRTOMT, LSM14B, LTA4H, LTBP1, LUC7L2, LY6E, LYAR, LYPD2, LZTFL1, MAB21L4, MACROH2A1, MAGEB5, MAGED1, MAGED2, MAGEH1, MANF, MAP1S, MAP4, MARCHF10, MARCHF8, MARCKS, MATN1, MB, MBTD1, MC4R,
MC5R, MCC, MCCC2, MCIDAS, MDC1, MDH2, MDM2, MDM4, MED13, MED13L, MEGF10, MEP1A, MFN2, MFNG, MGAT4D, MICB, MINK1, MIOS, MIOX, MLXIP, MMP1, MMP26, MMS19, MOK, MORC3,
MORN5, MPHOSPH8, MPRIP, MRGPRD, MRGPRE, MROH8, MRPL12, MS4A10, MS4A14, MS4A6E, MSGN1, MSI2, MSRB1, MTA2, MTCH1, MTMR10, MTMR2, MTOR, MTREX, MUC5B, MYADML2, MYF5, MYH10, MYH11, MYH13,
MYO9A, MYOD1, NAA15, NAA60, NAA80, NADK2, NAE1, NAP1L1, NAP1L4, NCOA4, NCOA5, NDRG1, NDUFA10, NDUFA8, NDUFB10, NDUFS1, NECTIN3, NELFA, NELFCD, NELFE, NFE2L1, NFE2L2, NFIX, NFS1, NFXL1,
NHLH1, NID2, NIM1K, NIPBL, NKAIN2, NKAIN3, NKTR, NKX6-2, NME2, NMS, NODAL, NONO, NOP58, NOTCH4, NOTO, NOXO1, NPEPPS, NPFFR1, NPIPA5, NPIPA8, NPIPA9, NPLOC4, NPM1, NPSR1, NR1D1,
NR1H4, NREP, NRK, NRP2, NRTN, NSD1, NSUN2, NUB1, NUCB1, NUCB2, NUCKS1, NUDC, NUMA1, NUP155, NUP188, NUP205, NUP214, NUP50, NUP93, NUP98, NUPR1, NXPH1, NYAP2, OARD1, OAT,
OAZ1, OAZ3, OCIAD1, OCRL, OIT3, OLA1, OLFM4, OLFML1, OLR1, OPN4, OR10A7, OR10G3, OR10K1, OR10Q1, OR10S1, OR10X1, OR11H1, OR13C3, OR1B1, OR1K1, OR1Q1, OR1S1, OR1S2, OR2AK2, OR2K2,
OR2M4, OR2Z1, OR4C3, OR4C5, OR4D5, OR4K1, OR4X2, OR51E2, OR51F2, OR51G1, OR51M1, OR56B1, OR56B4, OR5T3, OR6B1, OR6C6, OR6K3, OR6T1, OR7C2, OR8K1, OR8S1, OR8U3, OR9K2, OTOL1, OTOP3,
OTOR, OTOS, OTUD4, OTX2, OVCH1, OXR1, OXSR1, P4HB, PABPC1, PABPC3, PABPC4, PACS1, PAF1, PAFAH1B1, PAM16, PAPOLA, PAPOLB, PATE2, PAX4, PBK, PBRM1, PBX2, PBXIP1, PCARE, PCBP1,
PCCB, PCDH18, PCDHA6, PCDHB1, PCID2, PCM1, PCMTD2, PCNT, PCNX1, PCOLCE, PCSK4, PCSK7, PCSK9, PCYOX1, PCYT2, PDCD5, PDCD6IP, PDCD7, PDGFRA, PDS5B, PDXDC1, PEAK3, PEBP1, PER3, PET100,
PFN1, PGGHG, PGLYRP4, PGRMC1, PIGS, PIK3C2A, PIK3C3, PIP4K2B, PITPNA, PITPNB, PITX2, PIWIL2, PKDCC, PKIB, PKM, PKP1, PKP3, PLA2G10, PLAAT2, PLAAT5, PLAC8, PLGLB2, PLK2, PLK3, PLOD1,
PLPP2, PLS3, PLSCR5, PLXNB2, PMCH, PNLIPRP3, PNN, PNOC, PNPLA6, PNPLA8, PNRC1, PNRC2, POGZ, POLDIP3, POLR2B, POSTN, POU3F4, PPA1, PPEF2, PPIAL4G, PPIB, PPIL4, PPM1G, PPP1CB, PPP1R15A,
PPP1R15B, PPP1R7, PPP1R8, PPP3CB, PPP4R1, PPP4R3A, PPP6R1, PPWD1, PRAME, PRDM12, PRDX2, PRELID1, PRICKLE2, PRKACG, PRKAR1A, PRKAR2A, PRKAR2B, PRKDC, PRL, PRLH, PRMT5, PROK1, PROKR1, PROKR2, PROX2,
PRP4K, PRPF19, PRPF40A, PRPF6, PRPSAP1, PRPSAP2, PRR23B, PRR23C, PRR32, PRR33, PRR35, PRR7, PRR9, PRRC2A, PRRC2B, PRSS53, PSMA4, PSMA6, PSMB1, PSMB11, PSMB2, PSMC1, PSMC2, PSMC3, PSMC5,
PSMD11, PSMD2, PSMD4, PSME1, PSME3, PSME4, PSPC1, PTBP1, PTBP3, PTCD3, PTCH1, PTCHD4, PTF1A, PTGFRN, PTPN1, PTPN11, QARS1, QKI, QRFP, RAB11A, RAB18, RAB21, RAB25, RAB2A, RAB34,
RAB8A, RABGAP1, RAD21, RAD23B, RAET1E, RAI1, RALGPS2, RALY, RAN, RANBP1, RANBP3, RANGAP1, RAP1B, RASSF7, RASSF8, RB1CC1, RBBP7, RBBP8NL, RBM12, RBM14-RBM4, RBM22, RBM25, RBM26, RBM34, RBM39,
RBM44, RBM4B, RBM5, RBMX, RCN1, RECQL, RESP18, RETNLB, REXO2, RFPL1, RFPL2, RFPL4A, RFPL4AL1, RFWD3, RGPD2, RGPD5, RGS2, RHBDL1, RHCG, RIC8A, RIPPLY2, RIT2, RLN3, RNASE4, RNASEK,
RNF130, RNF168, RNF17, RNF20, RNF207, RNF214, RNF222, RNF38, RNF40, RNPEP, RPL10A, RPL11, RPL12, RPL13A, RPL14, RPL18, RPL19, RPL27, RPL35A, RPL5, RPL6, RPL7, RPN1, RPN2, RPS10,
RPS12, RPS14, RPS15A, RPS16, RPS17, RPS18, RPS19, RPS3, RPS3A, RPS4X, RPS5, RPS6KL1, RPS7, RPS9, RPSA, RRAGA, RRBP1, RRM1, RRN3, RSF1, RSL1D1, RSPH10B, RSRC2, RTCA, RTCB,
RTF1, RTL4, RTN4, RTP2, RTP3, RTRAF, RUFY1, RUVBL2, S100A13, S100A7, S100A7A, S100A8, S100Z, SAE1, SAFB, SAFB2, SAMD15, SAMD7, SAMHD1, SARNP, SARS1, SART3, SBNO1, SCAF8, SCAP,
SCARB2, SCGB2A1, SCGB2B2, SCN1A, SCRG1, SCRN3, SCTR, SDF4, SDR16C5, SEC11A, SEC23A, SEC23IP, SEC24C, SEC31A, SEC63, SECISBP2, SECTM1, SEM1, SEMG1, SEMG2, SEPTIN10, SEPTIN14, SEPTIN7, SEPTIN9, SERBP1,
SERF1B, SERPINB10, SERPINB13, SERPINB2, SERPINB6, SERPINH1, SESTD1, SETD3, SETDB1, SF1, SF3A1, SF3A2, SF3A3, SF3B1, SF3B2, SF3B3, SGCA, SGO2, SGPL1, SH2D1B, SH3BP1, SH3PXD2B, SHCBP1L, SHE, SHISA3,
SHISA7, SHTN1, SIGLEC6, SIGLEC8, SIN3A, SKOR1, SLA2, SLAIN1, SLC10A2, SLC14A2, SLC16A4, SLC17A3, SLC19A1, SLC22A1, SLC22A13, SLC22A24, SLC25A24, SLC25A28, SLC26A1, SLC35A4, SLC35G5, SLC39A5, SLC3A2, SLC4A9, SLC52A1,
SLC52A2, SLC6A14, SLC6A7, SLMAP, SLURP1, SMARCA2, SMARCA4, SMARCC2, SMARCD2, SMARCE1, SMC3, SMC5, SMC6, SMCHD1, SMCO3, SMG1, SMIM10, SMIM34, SMPX, SMR3B, SNAPC3, SNRNP200, SNX2, SNX22, SNX4,
SNX9, SOCS5, SOD1, SON, SORT1, SP7, SPAG11A, SPAG9, SPARC, SPARCL1, SPART, SPDL1, SPDYC, SPDYE3, SPECC1L, SPESP1, SPIC, SPRR1A, SPTBN1, SPTLC1, SQSTM1, SREBF2, SRI, SRPK1, SRPRA,
SRRM1, SRRM2, SRRT, SRSF1, SRSF4, SRSF6, SRSF9, SSBP1, SSRP1, ST13, ST6GALNAC6, STAT6, STATH, STAU1, STC2, STK31, STMN1, STT3B, STX18, SUB1, SUCLG1, SUGP2, SUN2, SUPT16H, SUPT5H,
SUPT6H, SVIL, SYCP3, SYNCRIP, SYNE1, SYNM, SYNPO2, SYS1, TAAR1, TAF13, TAF15, TAFA4, TAGLN, TAGLN2, TAGLN3, TANC2, TARDBP, TARP, TARS1, TAS2R42, TAS2R60, TBCEL, TBK1, TBL2, TBX10,
TBX5, TCEA1, TCEAL4, TCEAL9, TCF25, TCFL5, TDRD6, TDRKH, TECR, TEN1, TENM4, TEX14, TFG, TFRC, TGFBR2, TGFBR3, TGIF1, TGM3, TGM4, TGM5, THBS1, THEM5, THOC3, THRAP3, THRSP,
THSD7B, THUMPD1, THYN1, TIA1, TIPARP, TKT, TKTL1, TKTL2, TLN1, TLR10, TLR9, TLX3, TM4SF5, TM9SF2, TM9SF3, TMBIM4, TMC3, TMC6, TMEM114, TMEM116, TMEM129, TMEM132D, TMEM150C, TMEM156, TMEM167A,
TMEM171, TMEM184A, TMEM196, TMEM235, TMEM244, TMEM248, TMEM43, TMF1, TMIGD1, TMPRSS11B, TMT1A, TNFRSF11B, TNFRSF1A, TNFSF14, TNFSF18, TNKS2, TNPO1, TNS2, TNXB, TOB1, TOMM34, TOP2A, TOP2B, TOPBP1, TOR1AIP1,
TP53I3, TP53TG3F, TPI1, TPM2, TPM4, TPP2, TRA2B, TRAK1, TRAP1, TRAPPC5, TRAPPC8, TREML4, TRIB2, TRIM44, TRIO, TRIP12, TRIR, TRMT1L, TROAP, TRPM5, TRPV6, TSACC, TSG101, TSHZ1, TSSK6,
TTC12, TTC21A, TTC28, TTC36, TTLL12, TUFM, TWIST1, TXLNA, TXNL4A, TXNRD2, U2SURP, UAP1, UBA2, UBA3, UBA7, UBALD2, UBE4A, UBE4B, UBFD1, UBR4, UBTF, UBXN1, UBXN4, UBXN7, UCHL1,
UCN, UHMK1, UIMC1, UMAD1, UNC93A, UPF2, UQCRFS1, URI1, USO1, USP11, USP21, USP39, USP44, USP47, USP5, USP7, USP8, USP9X, UTRN, UTS2, VAPA, VAPB, VAT1, VCL, VCP,
VDAC3, VENTX, VIM, VPS26A, VPS35, VPS51, VRK1, VSTM4, VSX2, WAPL, WARS1, WASF2, WASHC2A, WASHC4, WASHC5, WDR35, WDR48, WDR5, WDR82, WDR90, WEE2, WNK1, WNT2, WNT5B, WNT8B,
WTIP, WWP1, XAF1, XDH, XKRX, XRCC6, XRN2, YBX1, YBX2, YBX3, YPEL3, YTHDC1, YTHDC2, YTHDF2, YWHAZ, ZACN, ZAR1L, ZBED2, ZBED5, ZC3H11A, ZC3H18, ZCCHC14, ZFP36, ZFR, ZMAT4,
ZMYM2, ZMYM5, ZMYND12, ZNF140, ZNF165, ZNF280A, ZNF280B, ZNF285, ZNF326, ZNF436, ZNF497, ZNF544, ZNF559, ZNF638, ZNF641, ZNF80, ZNF804A, ZNF831, ZNF837, ZRANB2, ZSWIM7, ZYX

Set: REPRODUCTIVE SYSTEM
